Gene set: Methylmalonic acidemia with homocystinuria
Species: Homo sapiens
Database: Harmonizome dataset ClinVar Gene-Phenotype Associations
Description: Methylmalonic acidemia with homocystinuria is an inborn error of vitamin B12 (cobalamin) metabolism characterized by megaloblastic anemia, lethargy, failure to thrive, developmental delay, intellectual deficit and seizures. There are four complementation classes of cobalamin defects (cblC, cblD, cblF and cb1J) that are responsible for methylmalonic acidemia - homocystinuria (methylmalonic acidemia - homocystinuria cblC, cblD cblF and cblJ; see these terms). (Orphanet Rare Disease Ontology, Orphanet_26)
Link: http://www.omim.org/entry/277400
Set type: phenotype
Association: gene-phenotype associations by crowd-sourced curation
Measurement: genetic association by literature curation

Genes (1):
MMACHC
